Organism: Homo sapiens
Source: DSigDB
Evidence: PubChem bioassay activity

Targets (3):
- AHR (aryl hydrocarbon receptor): AhR Potency (uM) 3.61632 uM; Potency 3.7578 uM
- CYP19A1 (cytochrome P450 family 19 subfamily A member 1): Potency 0.3349 uM
- TDP1 (tyrosyl-DNA phosphodiesterase 1): Potency 0.0944 uM; Potency 0.1679 uM

Compound: PP242
